Spinal shock
Homo sapiens, Enrichr library Rare Diseases GeneRIF ARCHS4 Predictions

Set type: genes associated with a disease
Resource: https://www.ncbi.nlm.nih.gov/gene/about-generif

Genes (200):
ACO2, ADAM15, AGAP3, AKT1, AKT1S1, ANAPC2, ANKRD52, AP1S1, AP2M1, AP3D1, APH1A, ARF3, ARHGAP35, ARHGEF11, ARL8A, ATAD3A, ATG9A, ATN1, ATP2A2, ATXN7L3, B4GALT2, BAG6, BCL2L2, BLTP2, BSG,
CAPNS1, CARM1, CCAR2, CD81, CDC34, CDC37, CDC42BPB, CDK16, CENPB, CEP170B, CHERP, CHMP4B, CIZ1, CLPTM1, CLTB, CLUH, CTDNEP1, CUEDC1, DAG1, DAPK3, DLST, DNAJB2, DNAJC5, DVL1, DVL3,
DYNLL2, EEF1A2, EIF3B, EIF4G1, EIF4H, ELK1, ERF, ESRRA, FAM168B, FBXL19, FGFRL1, FLII, GANAB, GCN1, GIPC1, GIT1, GLYR1, GNB1, GNB2, GRINA, GSK3A, GTF3C1, HCN2, HDGF, HDLBP,
HIRA, HK1, HNRNPL, HNRNPUL1, HNRNPUL2, ILRUN, INPPL1, INTS1, IRAK1, ITPK1, KDM5C, KHSRP, KIF1C, KLC2, KLF16, LAMP1, LMNB2, LONP1, LRP3, LRRC59, LZTS2, MAFG, MAP2K1, MAP4, MAP7D1,
MAPKAPK2, MAZ, MFN2, MINK1, MLLT1, MPRIP, MTSS2, NACC1, NACC2, NCOR2, NCS1, NDRG2, NDST1, NELFB, NEURL4, NFE2L1, NFIX, NOMO1, NOP9, NUCB1, OGDH, PACSIN3, PES1, PIP5K1C, PKM,
PLEKHM2, PPIF, PPP1R12C, PPP1R14B, PPP3R1, PRKACA, PRKCSH, PRPF19, PRRC2A, PSMD3, PTBP1, PTGES2, PTPA, PTPN23, RAB1B, RAB35, RAB5C, RAD23B, RANGAP1, REXO1, RNF187, SART1, SBF1, SCAF1, SCRIB,
SCYL1, SDF4, SEC61A1, SENP3, SH3BP5L, SHISA4, SIRPA, SLC25A23, SLC27A4, SLC39A7, SLC41A1, SLC4A2, SMARCD2, SMG5, SNTA1, STRN4, SUPT6H, SYNPO, SZRD1, TAOK2, TBC1D9B, TEF, TFE3, TMEM250, TMEM63B,
TNPO2, TOM1L2, TPD52L2, TRAF7, TRIM28, TRIP10, U2AF2, UBA1, UBE2M, UBQLN4, UPF1, USF2, USP19, USP5, VARS1, VPS37C, YBX1, YKT6, YWHAG, ZBTB47, ZC3H7B, ZDHHC5, ZNF358, ZNF768, ZNF865
